Relations of Homo sapiens ACKR4 in curated interaction databases, through Pathway Commons

ACKR4 interacts with ATP12A (BioGRID) [PMID 33961781]; CCL11 (HPRD) [PMID 10734104]; CCL13 (DIP/HPRD) [PMID 10734104]; CCL19 (BIND/DIP/BioGRID/HPRD) [PMID 10706668]; CCL2 (DIP/HPRD) [PMID 10734104]; CCL21 (BIND/DIP/BioGRID/HPRD) [PMID 10706668]; CCL25 (BIND/DIP/BioGRID/HPRD) [PMID 10706668]; CCL5 (HPRD) [PMID 9469451]; CCL7 (DIP/HPRD) [PMID 10734104]; CCL8 (DIP/HPRD) [PMID 10734104]; CDK2 (IntAct/BioGRID) [PMID 21988832]; CXCL13 (BIND/DIP/BioGRID/HPRD) [PMID 10706668]; CXCR3 (IntAct) [PMID 23121557]; SURF6 (BioGRID) [PMID 33961781].